Transcription factor: Sp3 (trans-acting transcription factor 3)
Species: Mus musculus
Database: TransmiR v3, ChIP-seq

Level 1: binding at a predicted promoter (117):
mmu-mir-6409 mmu-mir-7091 mmu-mir-8091 mmu-mir-7231 mmu-mir-483 mmu-mir-484 mmu-let-7e mmu-mir-879 mmu-mir-3086 mmu-mir-3089 mmu-mir-6369 mmu-mir-6546 mmu-mir-17 mmu-mir-6977 mmu-mir-6358 mmu-mir-8105 mmu-mir-1946b mmu-mir-8109 mmu-mir-181c mmu-mir-5615-1 mmu-mir-7039 mmu-mir-126a mmu-mir-1271 mmu-mir-695 mmu-mir-12188
mmu-mir-3057 mmu-mir-7085 mmu-mir-5126 mmu-mir-20a mmu-mir-8111 mmu-mir-5104b mmu-mir-21a mmu-mir-12186 mmu-mir-6926 mmu-mir-219a-1 mmu-mir-7658 mmu-mir-5136 mmu-mir-432 mmu-mir-1953 mmu-mir-146b mmu-mir-7235 mmu-mir-1905 mmu-mir-9768 mmu-mir-7004 mmu-mir-1970c mmu-mir-330 mmu-mir-1231 mmu-mir-12192 mmu-mir-7216 mmu-mir-19a
mmu-mir-1893 mmu-mir-760 mmu-mir-212 mmu-mir-7240 mmu-mir-7227 mmu-mir-3083b mmu-mir-6236 mmu-mir-130c mmu-mir-3473c mmu-mir-12193 mmu-mir-125a mmu-mir-6927 mmu-mir-12194 mmu-mir-3073b mmu-mir-12197 mmu-mir-6402 mmu-mir-5620 mmu-mir-181d mmu-mir-7023 mmu-mir-6995 mmu-mir-92a-1 mmu-mir-7012 mmu-mir-3473d mmu-mir-132 mmu-mir-18a
mmu-mir-12185 mmu-mir-434 mmu-mir-497b mmu-mir-1942 mmu-mir-5119 mmu-mir-101a mmu-mir-12181 mmu-mir-138-2 mmu-mir-12206 mmu-mir-12178 mmu-mir-12180 mmu-mir-12191 mmu-mir-5112 mmu-mir-136 mmu-mir-6349 mmu-mir-19b-1 mmu-mir-3099 mmu-mir-3965 mmu-mir-6537 mmu-mir-718 mmu-mir-1191b mmu-mir-5135 mmu-mir-5627 mmu-mir-26a-1 mmu-mir-7229
mmu-mir-342 mmu-mir-1945 mmu-mir-688 mmu-mir-3075 mmu-mir-12187 mmu-mir-1970b mmu-mir-3063 mmu-mir-7239 mmu-mir-6939 mmu-mir-101c mmu-mir-6917 mmu-mir-12202 mmu-mir-7040 mmu-mir-1900 mmu-mir-762 mmu-mir-1956 mmu-mir-99b

Level 2: binding at a promoter supported by high-throughput data (394):
mmu-let-7a-1, mmu-let-7d, mmu-let-7f-1, mmu-let-7f-2, mmu-let-7g, mmu-let-7i, mmu-mir-101b, mmu-mir-103-1, mmu-mir-103-2, mmu-mir-106b, mmu-mir-1190, mmu-mir-1191a, mmu-mir-1247, mmu-mir-1249, mmu-mir-128-1, mmu-mir-1291, mmu-mir-1306, mmu-mir-139, mmu-mir-140, mmu-mir-148a, mmu-mir-148b, mmu-mir-149, mmu-mir-153, mmu-mir-15a, mmu-mir-15b,
mmu-mir-16-1, mmu-mir-16-2, mmu-mir-182, mmu-mir-183, mmu-mir-1843a, mmu-mir-1843b, mmu-mir-185, mmu-mir-186, mmu-mir-188, mmu-mir-1892, mmu-mir-1894, mmu-mir-1898, mmu-mir-1902, mmu-mir-191, mmu-mir-1927, mmu-mir-1929, mmu-mir-1930, mmu-mir-1931, mmu-mir-1933, mmu-mir-1934, mmu-mir-1936, mmu-mir-1938, mmu-mir-1943, mmu-mir-1947, mmu-mir-1949,
mmu-mir-1950, mmu-mir-1951, mmu-mir-1957a, mmu-mir-1958, mmu-mir-1960, mmu-mir-1962, mmu-mir-1966, mmu-mir-1967, mmu-mir-1968, mmu-mir-1981, mmu-mir-1982, mmu-mir-1b, mmu-mir-207, mmu-mir-210, mmu-mir-218-1, mmu-mir-219b, mmu-mir-219c, mmu-mir-22, mmu-mir-224, mmu-mir-23b, mmu-mir-24-1, mmu-mir-25, mmu-mir-26a-2, mmu-mir-26b, mmu-mir-27b,
mmu-mir-2861, mmu-mir-28a, mmu-mir-29b-2, mmu-mir-29c, mmu-mir-301a, mmu-mir-3058, mmu-mir-3060, mmu-mir-3061, mmu-mir-3062, mmu-mir-3064, mmu-mir-3066, mmu-mir-3067, mmu-mir-3069, mmu-mir-3076, mmu-mir-3077, mmu-mir-3082, mmu-mir-3084-1, mmu-mir-3084-2, mmu-mir-3087, mmu-mir-3088, mmu-mir-3091, mmu-mir-3092, mmu-mir-3094, mmu-mir-3097, mmu-mir-3098,
mmu-mir-30a, mmu-mir-30c-1, mmu-mir-30c-2, mmu-mir-30d, mmu-mir-30e, mmu-mir-31, mmu-mir-3101, mmu-mir-3102, mmu-mir-3108, mmu-mir-3112, mmu-mir-3113, mmu-mir-32, mmu-mir-320, mmu-mir-324, mmu-mir-33, mmu-mir-331, mmu-mir-335, mmu-mir-339, mmu-mir-343, mmu-mir-345, mmu-mir-3473a, mmu-mir-3473e, mmu-mir-3474, mmu-mir-350, mmu-mir-3535,
mmu-mir-3547, mmu-mir-3569, mmu-mir-3572, mmu-mir-3618, mmu-mir-362, mmu-mir-3620, mmu-mir-378a, mmu-mir-3960, mmu-mir-3971, mmu-mir-425, mmu-mir-452, mmu-mir-491, mmu-mir-499, mmu-mir-500, mmu-mir-501, mmu-mir-5098, mmu-mir-5100, mmu-mir-5101, mmu-mir-5106, mmu-mir-5113, mmu-mir-5116, mmu-mir-5121, mmu-mir-5122, mmu-mir-5123, mmu-mir-5125,
mmu-mir-5128, mmu-mir-5130, mmu-mir-5131, mmu-mir-5132, mmu-mir-5133, mmu-mir-5134, mmu-mir-532, mmu-mir-546, mmu-mir-5616, mmu-mir-5617, mmu-mir-5618, mmu-mir-5619, mmu-mir-5621, mmu-mir-5623, mmu-mir-5625, mmu-mir-598, mmu-mir-6345, mmu-mir-6352, mmu-mir-6374, mmu-mir-6384, mmu-mir-6387, mmu-mir-6392, mmu-mir-6400, mmu-mir-6403, mmu-mir-6407,
mmu-mir-6418, mmu-mir-6541, mmu-mir-664, mmu-mir-676, mmu-mir-6769b, mmu-mir-677, mmu-mir-678, mmu-mir-686, mmu-mir-687, mmu-mir-6896, mmu-mir-6897, mmu-mir-6898, mmu-mir-6899, mmu-mir-6900, mmu-mir-6901, mmu-mir-6902, mmu-mir-6903, mmu-mir-6904, mmu-mir-6905, mmu-mir-6907, mmu-mir-6908, mmu-mir-6909, mmu-mir-6910, mmu-mir-6911, mmu-mir-6912,
mmu-mir-6913, mmu-mir-6914, mmu-mir-6915, mmu-mir-6916, mmu-mir-6918, mmu-mir-6919, mmu-mir-692-1, mmu-mir-6920, mmu-mir-6921, mmu-mir-6922, mmu-mir-6925, mmu-mir-6928, mmu-mir-6929, mmu-mir-693, mmu-mir-6930, mmu-mir-6931, mmu-mir-6934, mmu-mir-6937, mmu-mir-6940, mmu-mir-6941, mmu-mir-6942, mmu-mir-6943, mmu-mir-6945, mmu-mir-6946, mmu-mir-6948,
mmu-mir-6950, mmu-mir-6951, mmu-mir-6952, mmu-mir-6953, mmu-mir-6954, mmu-mir-6955, mmu-mir-6956, mmu-mir-6958, mmu-mir-6959, mmu-mir-6960, mmu-mir-6962, mmu-mir-6963, mmu-mir-6964, mmu-mir-6965, mmu-mir-6966, mmu-mir-6967-1, mmu-mir-6967-2, mmu-mir-6968, mmu-mir-697, mmu-mir-6970, mmu-mir-6971, mmu-mir-6975, mmu-mir-6976, mmu-mir-6979, mmu-mir-6985,
mmu-mir-6986, mmu-mir-6987, mmu-mir-6988, mmu-mir-6989, mmu-mir-6990, mmu-mir-6992, mmu-mir-6993, mmu-mir-6994, mmu-mir-6996, mmu-mir-6997, mmu-mir-6998, mmu-mir-6999, mmu-mir-700, mmu-mir-7000, mmu-mir-7001, mmu-mir-7003, mmu-mir-7005, mmu-mir-7006, mmu-mir-7008, mmu-mir-7009, mmu-mir-7013, mmu-mir-7015, mmu-mir-7016, mmu-mir-7017, mmu-mir-7018,
mmu-mir-7019, mmu-mir-702, mmu-mir-7020, mmu-mir-7021, mmu-mir-7024, mmu-mir-7026, mmu-mir-7027, mmu-mir-7028, mmu-mir-7030, mmu-mir-7031, mmu-mir-7032, mmu-mir-7034, mmu-mir-7035, mmu-mir-7036a, mmu-mir-7036b, mmu-mir-7038, mmu-mir-704, mmu-mir-7041, mmu-mir-7042, mmu-mir-7043, mmu-mir-7045, mmu-mir-7046, mmu-mir-7048, mmu-mir-7049, mmu-mir-705,
mmu-mir-7051, mmu-mir-7052, mmu-mir-7053, mmu-mir-7054, mmu-mir-7055, mmu-mir-7056, mmu-mir-7059, mmu-mir-706, mmu-mir-7060, mmu-mir-7063, mmu-mir-7064, mmu-mir-7065, mmu-mir-7066, mmu-mir-7067, mmu-mir-7068, mmu-mir-707, mmu-mir-7071, mmu-mir-7073, mmu-mir-7074, mmu-mir-7075, mmu-mir-7080, mmu-mir-7081, mmu-mir-7082, mmu-mir-7083, mmu-mir-7084,
mmu-mir-7086, mmu-mir-7087, mmu-mir-7089, mmu-mir-709, mmu-mir-7090, mmu-mir-7092, mmu-mir-7115, mmu-mir-7116, mmu-mir-7118, mmu-mir-7119, mmu-mir-717, mmu-mir-719, mmu-mir-721, mmu-mir-7214, mmu-mir-7219, mmu-mir-7225, mmu-mir-7236, mmu-mir-7237, mmu-mir-7238, mmu-mir-744, mmu-mir-7578, mmu-mir-761, mmu-mir-7646, mmu-mir-7647, mmu-mir-7650,
mmu-mir-7651, mmu-mir-7652, mmu-mir-7653, mmu-mir-7654, mmu-mir-7655, mmu-mir-7657, mmu-mir-7660, mmu-mir-7661, mmu-mir-7662, mmu-mir-7664, mmu-mir-7665, mmu-mir-7666, mmu-mir-7667, mmu-mir-7669, mmu-mir-7672, mmu-mir-7673, mmu-mir-7674, mmu-mir-7675, mmu-mir-7677, mmu-mir-7682, mmu-mir-7a-1, mmu-mir-7b, mmu-mir-8090, mmu-mir-8092, mmu-mir-8093,
mmu-mir-8094, mmu-mir-8097, mmu-mir-8098, mmu-mir-8100, mmu-mir-8101, mmu-mir-8102, mmu-mir-8104, mmu-mir-8106, mmu-mir-8107, mmu-mir-8108, mmu-mir-8112, mmu-mir-8114, mmu-mir-8118, mmu-mir-872, mmu-mir-877, mmu-mir-93, mmu-mir-96, mmu-mir-9769, mmu-mir-98
